Pou2f1
Mus musculus, miEAA, NPInter mature

microRNAs (14):
mmu-miR-322-3p mmu-miR-15b-3p mmu-miR-6419 mmu-miR-6342 mmu-miR-199b-3p mmu-miR-15a-3p mmu-miR-6353 mmu-miR-16-1-3p mmu-miR-223-3p mmu-miR-195b mmu-miR-497a-5p mmu-miR-195a-5p mmu-miR-1907 mmu-miR-199a-3p
